Phenotype: Limb undergrowth
Species: Homo sapiens
Database: Human Phenotype Ontology gene annotations
Description: Limb shortening because of underdevelopment of one or more bones of the extremities.
Identifier: HP:0009826
Synonyms: Hypoplasia involving bones of the extremities; limb shortening; Short limb; Short limbs
Parent terms: is a Aplasia/hypoplasia of the extremities
Child terms with annotated genes: Micromelia (95); Mesomelia (38); Distal shortening of limbs (3); Rhizomelia (71); Lower limb undergrowth (17); Upper limb undergrowth (89); Hemiatrophy (6)

Genes with this phenotype in their diseases (63):
- COL2A1 (collagen type II alpha 1 chain): Torrance type platyspondylic dysplasia (OMIM:151210, 2/2)
- PLCB3 (phospholipase C beta 3): spondylometaphyseal dysplasia with corneal dystrophy (OMIM:618961, 2/2)
- TONSL (tonsoku like, DNA repair protein): SPONASTRIME dysplasia (ORPHA:93357, frequent)
- EXTL3 (exostosin like glycosyltransferase 3): Skeletal dysplasia-T-cell immunodeficiency-developmental delay syndrome (ORPHA:508533, occasional); immunoskeletal dysplasia with neurodevelopmental abnormalities (OMIM:617425, 6/10)
- ERI1 (exoribonuclease 1): spondyloepimetaphyseal dysplasia, Guo-Campeau type (OMIM:620663, 1/1)
- SLC35C1 (solute carrier family 35 member C1): Leukocyte adhesion deficiency type II (ORPHA:99843, occasional)
- COL10A1 (collagen type X alpha 1 chain): Metaphyseal chondrodysplasia, Schmid type (ORPHA:174, very frequent)
- DPM1 (dolichyl-phosphate mannosyltransferase subunit 1, catalytic): DPM1-CDG (ORPHA:79322, occasional)
- CD96 (CD96 molecule): C syndrome (OMIM:211750)
- GNAS (GNAS complex locus): progressive osseous heteroplasia (OMIM:166350)
- COL1A2 (collagen type I alpha 2 chain): osteogenesis imperfecta type 2 (OMIM:166210, 2/2)
- EXT1 (exostosin glycosyltransferase 1): Multiple osteochondromas (ORPHA:321, occasional)
- FUT8 (fucosyltransferase 8): congenital disorder of glycosylation with defective fucosylation 1 (OMIM:618005, 3/3)
- XRCC4 (X-ray repair cross complementing 4): short stature, microcephaly, and endocrine dysfunction (OMIM:616541)
- LONP1 (lon peptidase 1, mitochondrial): Pyruvate dehydrogenase E1-alpha deficiency (ORPHA:79243, occasional)
- RIPK4 (receptor interacting serine/threonine kinase 4): Bartsocas-Papas syndrome 1 (OMIM:263650, 4/4)
- B9D1 (B9 domain containing 1): Meckel syndrome, type 9 (OMIM:614209, 1/1)
- GHR (growth hormone receptor): Laron syndrome (OMIM:262500)
- FGFR3 (fibroblast growth factor receptor 3): Achondroplasia (ORPHA:15, very frequent)
- CILK1 (ciliogenesis associated kinase 1): Cranioectodermal dysplasia 6 (OMIM:621337, 1/1)
- PHGDH (phosphoglycerate dehydrogenase): Neu-Laxova syndrome 1 (OMIM:256520)
- COL1A1 (collagen type I alpha 1 chain): osteogenesis imperfecta type 2 (OMIM:166210, 2/2)
- FREM2 (FRAS1 related extracellular matrix 2): Fraser syndrome (ORPHA:2052, very rare)
- RNU4ATAC (RNA, U4atac small nuclear): microcephalic osteodysplastic primordial dwarfism type I (OMIM:210710)
- IHH (Indian hedgehog signaling molecule): acrocapitofemoral dysplasia (OMIM:607778, 6/6)
- MATN3 (matrilin 3): Spondyloepimetaphyseal dysplasia, matrilin-3 type (ORPHA:156728, very frequent)
- ACP5 (acid phosphatase 5, tartrate resistant): Spondyloenchondrodysplasia (ORPHA:1855, occasional)
- RTL1 (retrotransposon Gag like 1): Kagami-Ogata syndrome due to paternal uniparental disomy of chromosome 14 (ORPHA:96334, frequent)
- PRKACB (protein kinase cAMP-activated catalytic subunit beta): cardioacrofacial dysplasia 2 (OMIM:619143, 1/4)
- COL11A2 (collagen type XI alpha 2 chain): Autosomal recessive otospondylomegaepiphyseal dysplasia (ORPHA:1427, frequent)
- CLTCL1 (clathrin heavy chain like 1): Congenital insensitivity to pain with severe intellectual disability (ORPHA:453510, occasional)
- SLC35D1 (solute carrier family 35 member D1): schneckenbecken dysplasia (OMIM:269250, 2/2)
- DDRGK1 (DDRGK domain containing 1): spondyloepimetaphyseal dysplasia, Shohat type (OMIM:602557, 7/7); Spondyloepimetaphyseal dysplasia, Shohat type (ORPHA:93352, occasional)
- FLNB (filamin B): Atelosteogenesis type I (ORPHA:1190, frequent); atelosteogenesis type I (OMIM:108720, 1/1)
- IFT52 (intraflagellar transport 52): short-rib thoracic dysplasia 16 with or without polydactyly (OMIM:617102, 1/1)
- GAD1 (glutamate decarboxylase 1): developmental and epileptic encephalopathy 89 (OMIM:619124, 1/11)
- LTBP3 (latent transforming growth factor beta binding protein 3): geleophysic dysplasia 3 (OMIM:617809)
- GLB1 (galactosidase beta 1): GM1 gangliosidosis type 2 (OMIM:230600, 1/1)
- LBR (lamin B receptor): regressive spondylometaphyseal dysplasia (OMIM:618019, 1/2)
- TBCK (TBC1 domain containing kinase): hypotonia, infantile, with psychomotor retardation and characteristic facies 3 (OMIM:616900, 6/8); TBCK-related encephalopathy-severe hypotonia-craniofacial dysmorphism syndrome (ORPHA:488632, occasional)
- COL9A3 (collagen type IX alpha 3 chain): Multiple epiphyseal dysplasia due to collagen 9 anomaly (ORPHA:166002, frequent)
- BMPR1B (bone morphogenetic protein receptor type 1B): acromesomelic dysplasia 3 (OMIM:609441, 1/1)
- FRAS1 (Fraser extracellular matrix complex subunit 1): Fraser syndrome (ORPHA:2052, very rare)
- PIGY (phosphatidylinositol glycan anchor biosynthesis class Y): hyperphosphatasia with impaired intellectual development syndrome 6 (OMIM:616809, 1/2)
- GRIP1 (glutamate receptor interacting protein 1): Fraser syndrome (ORPHA:2052, very rare)
- SLC39A8 (solute carrier family 39 member 8): SLC39A8-CDG (ORPHA:468699, occasional)
- EXT2 (exostosin glycosyltransferase 2): Multiple osteochondromas (ORPHA:321, occasional)
- ADAMTS2 (ADAM metallopeptidase with thrombospondin type 1 motif 2): Dermatosparaxis Ehlers-Danlos syndrome (ORPHA:1901, frequent); Ehlers-Danlos syndrome, dermatosparaxis type (OMIM:225410, 4/4)
- NIN (ninein): Microcephalic primordial dwarfism, Dauber type (ORPHA:319675, frequent)
- COL9A1 (collagen type IX alpha 1 chain): Multiple epiphyseal dysplasia due to collagen 9 anomaly (ORPHA:166002, frequent)
- NEK1 (NIMA related kinase 1): Orofaciodigital syndrome type 2 (ORPHA:2751, occasional)
- TAPT1 (transmembrane anterior posterior transformation 1): complex lethal osteochondrodysplasia (OMIM:616897)
- PRKACA (protein kinase cAMP-activated catalytic subunit alpha): cardioacrofacial dysplasia 1 (OMIM:619142, 5/6)
- PDHA1 (pyruvate dehydrogenase E1 subunit alpha 1): Pyruvate dehydrogenase E1-alpha deficiency (ORPHA:79243, occasional)
- DLK1 (delta like non-canonical Notch ligand 1): Kagami-Ogata syndrome due to paternal uniparental disomy of chromosome 14 (ORPHA:96334, frequent)
- BPNT2 (3'(2'), 5'-bisphosphate nucleotidase 2): chondrodysplasia with joint dislocations, gPAPP type (OMIM:614078, 1/4)
- FGFR1 (fibroblast growth factor receptor 1): osteoglophonic dysplasia (OMIM:166250)
- SLC26A2 (solute carrier family 26 member 2): Atelosteogenesis type II (ORPHA:56304, very frequent); atelosteogenesis type II (OMIM:256050)
- MEG3 (maternally expressed 3): Kagami-Ogata syndrome due to paternal uniparental disomy of chromosome 14 (ORPHA:96334, frequent)
- HSPG2 (heparan sulfate proteoglycan 2): Dyssegmental dysplasia, Silverman-Handmaker type (ORPHA:1865, frequent)
- COL9A2 (collagen type IX alpha 2 chain): Multiple epiphyseal dysplasia due to collagen 9 anomaly (ORPHA:166002, frequent)
- ADAMTSL2 (ADAMTS like 2): Dermatosparaxis Ehlers-Danlos syndrome (ORPHA:1901, frequent)
- COMP (cartilage oligomeric matrix protein): Pseudoachondroplasia (ORPHA:750, frequent)

Genes in whose patients this phenotype was looked for and not seen (1):
- RNU5B-1 (RNA, U5B small nuclear 1): neurodevelopmental disorder with seizures and joint laxity (OMIM:621302, 0/4)

Further genes annotated to more specific terms (189):
DVL1, HYLS1, DVL3, IFT122, DHCR7, FANCA, ZNF699, FANCE, FANCD2, EBP, CSGALNACT1, OBSL1, ALG9, BRCA1, HDAC8, AFF4, RECQL4, LRP4, IFT140, SLX4, PTBP1, XRCC2, RAD51, ATR, B3GAT3,
NXN, GSC, TBX3, CCN2, SHOX, KIAA0753, IFT172, DDR2, PDE4D, RAC1, ROR2, ALG12, CCNQ, KIAA0586, CUL7, WNT5A, IDH1, SERPINH1, EIF4A3, FANCI, DYNC2LI1, TTC21B, ARCN1, WNT7A, ANTXR2,
FANCM, SIK3, APC, GLI1, MMP13, DYNC2H1, MBTPS2, PCYT1A, AGPS, FZD2, TCTN3, CEP120, PALB2, CEP57, DHCR24, FANCF, CRTAP, RFWD3, CTSK, GLUL, ESCO2, FANCC, CCDC8, BRIP1, PRKG2,
MTOR, DYM, FN1, HDAC6, IFT81, RAD51C, RAD21, GDF5, RPS19, LAMA5, ADNP, CHD7, MAD2L2, FAAP100, FGFR2, GLI3, SLC6A11, CLPB, COL11A1, SF3B4, PTH1R, CHST3, SLC6A1, CREB3L1, PRKAR1A,
WDR19, EVC2, BPTF, POC1A, BRD4, KMT2A, RMRP, PIGT, FANCL, CSPP1, CHUK, GNA11, NIPBL, SCARF2, LIFR, GPC6, FAM20C, TBX15, PCNT, WDR35, DYNC2I1, DYNC2I2, NGLY1, ASXL1, CDKN1C,
SMO, B2M, NOG, DONSON, FANCB, KIF7, PPIB, INPPL1, TRPV4, UBE2T, TBX5, GNPNAT1, VPS35L, PEX7, RPL26, CFAP410, HRAS, ALPL, PAPSS2, NBAS, AFF3, ERCC4, MAFB, RBM8A, FLNA,
NPR2, KYNU, TBC1D32, EFNB1, MAB21L2, PAM16, JAG1, B3GLCT, ARL6IP6, FANCG, TRIP11, IFT80, EXOC6B, PKDCC, ZSWIM6, PSMD12, KIF15, RBM10, ACTB, DHODH, SMC3, CHN1, HHAT, SALL4, DPYD,
IDH2, MAU2, FGF10, SMC1A, COG1, BRCA2, GNPAT, PUF60, EVC, MYSM1, POLE, ACAN, GPX4, IFT43
